GO term: telencephalon development
Species: Bos taurus
Database: Gene Ontology annotations
Description: The process whose specific outcome is the progression of the telencephalon over time, from its formation to the mature structure. The telencephalon is the paired anteriolateral division of the prosencephalon plus the lamina terminalis from which the olfactory lobes, cerebral cortex, and subcortical nuclei are derived.
Identifier: GO:0021537
Synonyms: cerebrum development
Parent terms: is a animal gross anatomical part developmental process; part of forebrain development
Child terms with annotated genes: pallium development (44); subpallium development (2); lateral ventricle development (4); anterior commissure morphogenesis (1); telencephalon regionalization (1); olfactory lobe development (10); telencephalon cell migration (16); corpus callosum development (4)
Aspect: biological process
Evidence codes: IEA electronic annotation; ISS sequence or structural similarity

Genes annotated directly (3):
- FEZF1 (FEZ family zinc finger 1): involved in, IEA
- PLXNA4 (plexin A4): involved in, IEA
- ZDHHC16 (zinc finger DHHC-type palmitoyltransferase 16): involved in, ISS

Further genes annotated to more specific terms (64):
- A0AAF6YHR7
- ADGRG1 (adhesion G protein-coupled receptor G1)
- AKIRIN2 (akirin 2)
- AQP1 (aquaporin 1)
- BLOC1S2 (biogenesis of lysosomal organelles complex 1 subunit 2)
- BLOC1S6 (biogenesis of lysosomal organelles complex 1 subunit 6)
- C5H12orf57 (chromosome 5 C12orf57 homolog)
- CDK5R1 (cyclin dependent kinase 5 regulatory subunit 1)
- CNTNAP2 (contactin associated protein 2)
- COL3A1 (collagen type III alpha 1 chain)
- CSF1R (colony stimulating factor 1 receptor)
- DAB2IP (DAB2 interacting protein)
- DIXDC1 (DIX domain containing 1)
- EFHC1 (EF-hand domain containing 1)
- EPHB2 (EPH receptor B2)
- FAT4 (FAT atypical cadherin 4)
- FOXB1 (forkhead box B1)
- FUT1 (fucosyltransferase 1)
- FXR1 (FMR1 autosomal homolog 1)
- GSK3B (glycogen synthase kinase 3 beta)
- GSX2 (GS homeobox 2)
- HTR6 (5-hydroxytryptamine receptor 6)
- INHBA (inhibin subunit beta A)
- KIF14 (kinesin family member 14)
- KIF26A (kinesin family member 26A)
- LAMB1 (laminin subunit beta 1)
- LRRK2 (leucine rich repeat kinase 2)
- MBOAT7 (membrane bound O-acyltransferase domain containing 7)
- MCPH1 (microcephalin 1)
- MGARP (mitochondria localized glutamic acid rich protein)
- NARS1 (asparaginyl-tRNA synthetase 1)
- NCAPG2 (non-SMC condensin II complex subunit G2)
- NDE1 (nudE neurodevelopment protein 1)
- NDEL1 (nudE neurodevelopment protein 1 like 1)
- NEUROD1 (neuronal differentiation 1)
- NFIB (nuclear factor I B)
- NPY (neuropeptide Y)
- NTRK2 (neurotrophic receptor tyrosine kinase 2)
- NUMB (NUMB endocytic adaptor protein)
- NUMBL (NUMB like endocytic adaptor protein)
- PAFAH1B1 (platelet activating factor acetylhydrolase 1b regulatory subunit 1)
- PROX1 (prospero homeobox 1)
- RELN (reelin)
- ROBO2 (roundabout guidance receptor 2)
- RTN4 (reticulon 4)
- RTN4RL1 (reticulon 4 receptor like 1)
- SALL1 (spalt like transcription factor 1)
- SALL3 (spalt like transcription factor 3)
- SCT (secretin)
- SEMA6B (semaphorin 6B)
- SIX3 (SIX homeobox 3)
- SLIT2 (slit guidance ligand 2)
- SMC2 (structural maintenance of chromosomes 2)
- SMC4 (structural maintenance of chromosomes 4)
- SRGAP2 (SLIT-ROBO Rho GTPase activating protein 2)
- SUN2 (Sad1 and UNC84 domain containing 2)
- TBR1 (T-box brain transcription factor 1)
- TMEM108 (transmembrane protein 108)
- TRAPPC9 (trafficking protein particle complex subunit 9)
- TSKU (tsukushi, small leucine rich proteoglycan)
- TUBA1A (tubulin, alpha 1a)
- UQCRQ (ubiquinol-cytochrome c reductase complex III subunit VII)
- WDR62 (WD repeat domain 62)
- WNT5A (Wnt family member 5A)
